# positive regulation of catabolic process

Organism: Danio rerio
Source: Gene Ontology annotations
Aspect: biological process
Evidence codes: IEA electronic annotation

Any process that activates or increases the frequency, rate or extent of the chemical reactions and pathways resulting in the breakdown of substances.

Genes annotated directly (3):
- atg7 (ATG7 autophagy related 7 homolog (S. cerevisiae)): involved in, IEA
- prkaa1 (protein kinase, AMP-activated, alpha 1 catalytic subunit): involved in, IEA
- prkaa2 (protein kinase, AMP-activated, alpha 2 catalytic subunit): involved in, IEA

Further genes annotated to more specific terms (92):
cnot9, ago3b, rbm24a, cnot2, pabpn1l, nocta, patl2, pan2, zfp36l2, fxr1, noctb, ccdc22, abhd5b, tsc2, adam8b, pan3, csnk1db, mov10b.1, mettl14, ddrgk1, sting1, gsk3ba, upf1, cdc20, dcps,
zfp36l1a, tmem259, alkbh5, patl1, klhl40b, depdc5, tut1, pnpla2, ambra1b, snx30, socs5b, klhl40a, becn1, zc3h12ab, tut4, cnot6l, csnk1da, mettl16, gpc3, helz, fbxw7, gsk3bb, fzr1b, samd4a, trib1,
ythdf2, mov10b.2, cnot4a, mettl3, sesn4, tnrc6c1, rab3gap1, asb11, sirt2, dis3l2, parn, ufl1, pde12, cnot3a, zgc:162730, cnot1, wdr45, sb:cb81, rnft2, dcp1a, rc3h1b, rnf152, pabir2, si:ch211-250g4.3, axin2,
sh3bp4a, wdr24, plekhn1, tut7, supv3l1, dda1, cnot7, ambra1a, scoca, scocb, ago2, dicer1, sesn3, smcr8b, axin1, zgc:114130, zc3h12aa

Identifier: GO:0009896
Synonyms: positive regulation of breakdown; positive regulation of catabolism; positive regulation of degradation; up regulation of catabolic process; up-regulation of catabolic process; upregulation of catabolic process
Parent terms: is a positive regulation of metabolic process; is a regulation of catabolic process
Regulates: positively regulates catabolic process
Child terms with annotated genes: positive regulation of mitochondrial RNA catabolic process (1); positive regulation of autophagy (24); positive regulation of protein catabolic process (22); RNA destabilization (44); positive regulation of lipid catabolic process (2); positive regulation of mRNA catabolic process (47)
